# cardiac jelly development (GO:1905072)

Organism: Rattus norvegicus
Source: miEAA, GO Annotations indirect mature

microRNAs (1):
rno-miR-208a-3p
